GO term: serine-tRNA ligase activity
Species: Drosophila melanogaster
Database: Gene Ontology annotations
Description: Catalysis of the reaction: ATP + L-serine + tRNA(Ser) = AMP + diphosphate + L-seryl-tRNA(Ser). Also catalyzes the formation of L-seryl-tRNA(Sec) from tRNA(Sec), the special tRNA for selenocysteine.
Identifier: GO:0004828
Synonyms: seryl-tRNA synthetase activity
Parent terms: is a aminoacyl-tRNA ligase activity
Aspect: molecular function
Evidence codes: IBA biological aspect of ancestor; IDA direct assay; IEA electronic annotation; IMP mutant phenotype; TAS traceable author statement

Genes annotated directly (3):
- SerRS (Seryl-tRNA synthetase): enables, TAS PMID:26761199; IEA; IBA
- SerRS-m (Seryl-tRNA synthetase, mitochondrial): contributes to, IDA PMID:30943413 | enables, IMP PMID:23677612; TAS PMID:26761199; IEA; IBA
- Slimp (Seryl-tRNA synthetase-like insect mitochondrial protein): enables, IEA
